Organism: Homo sapiens
Source: Orphanet rare diseases and associated genes

Associated genes (1):
- ASS1 (argininosuccinate synthase 1): disease-causing germline mutation(s) (loss of function), PMID:20301631

Disease: Acute neonatal citrullinemia type I
A severe form of citrullinemia type 1 characterized biologically by hyperammonemia and clinically by progressive lethargy, poor feeding and vomiting, seizures and possible loss of consciousness, within one to a few days of birth, with variable signs of increased intracranial pressure. The condition can lead to significant neurologic deficits.
Identifier: ORPHA:247546
Parent terms: is a Citrullinemia type I
